# neurodevelopmental disorder with growth impairment, quadriparesis, and poor or absent speech

Organism: Homo sapiens
Source: Alliance of Genome Resources disease annotations
Evidence codes: IAGP association of genotype and phenotype

An autosomal recessive intellectual developmental disorder characterized by global developmental delay, delayed walking or inability to walk, moderate to profoundly impaired intellectual development with poor or absent speech, and poor overall growth, often with microcephaly that has material basis in homozygous mutation in the INPP4A gene gene on chromosome 2q11.

Associated genes (1):
- INPP4A (inositol polyphosphate-4-phosphatase type I A): implicated, IAGP

Identifier: DOID:0070811
Synonyms: NEDGQS
Parent terms: is a autosomal recessive intellectual developmental disorder; is a speech disorder
